presumptive rhombomere 3
Danio rerio, ZFIN single-gene phenotypes, by affected structure or process

Embryonic structure, part of the neural keel, that gives rise to rhombomere 3.

Identifier: ZFA:0001213
Parent terms: is a anatomical entity; is a embryonic structure; part of hindbrain neural keel
Aspect: zebrafish anatomy

Genes whose perturbation gives this phenotype (7):
- znf703 (zinc finger protein 703): (increased distribution) WT + MO3-znf703 + MO4-znf703 ZDB-PUB-141218-7
- spry4 (sprouty homolog 4 (Drosophila)): (decreased amount) zf1078Tg + MO3-spry4 ZDB-PUB-141218-7; (increased amount) zf1077Tg + MO3-spry4 ZDB-PUB-141218-7
- sinup (siaz-interacting nuclear protein): (absent) WT + MO1-sinup ZDB-PUB-050603-9
- hoxb1a (homeobox B1a): (decreased amount) hoxb1a<sa1191/sa1191> ZDB-PUB-180303-2
- egr2b (early growth response 2b): (absent) egr2b<fh227/fh227>; zf2232Tg ZDB-PUB-180807-7; (absent) egr2b<fh227/fh227>; zf2225Tg ZDB-PUB-180807-7; (absent) egr2b<fh227/fh227>; zf2233Tg ZDB-PUB-180807-7; 3 more
- hoxb1b (homeobox B1b): (mislocalised) hoxb1b<ua1006/ua1006> ZDB-PUB-180303-2; (spatial pattern) hoxb1b<ua1006/ua1006> ZDB-PUB-180303-2; (decreased amount) hoxb1b<ua1006/ua1006> ZDB-PUB-180303-2; 1 more
- hsbp1b (heat shock factor binding protein 1b): (decreased distribution) WT + MO1-hsbp1b ZDB-PUB-140303-9
